microRNA set: cellular component assembly
Species: Mus musculus
Database: miEAA, miRPathDB GO Biological process mature

microRNAs (7):
- mmu-miR-100-3p
- mmu-miR-186-5p
- mmu-miR-1932
- mmu-miR-27a-5p
- mmu-miR-450a-5p
- mmu-miR-669g
- mmu-miR-7085-3p
